Transcription factor: TBC1D22A (TBC1 domain family member 22A)
Species: Homo sapiens
Database: TFLink, small-scale evidence

Targets (1):
- ACBD3 (acyl-CoA binding domain containing 3): inferred by curator [TRRUST]; PMID 29087512, 23572552
